Organism: Drosophila melanogaster
Source: Gene Ontology annotations
Aspect: biological process
Evidence codes: TAS traceable author statement

Genes annotated directly (1):
- norpA (no receptor potential A): involved in, TAS PMID:10611962; TAS PMID:11707492

GO term: diacylglycerol biosynthetic process
The chemical reactions and pathways resulting in the formation of diacylglycerol, a glyceride in which any two of the R groups (positions not specified) are acyl groups while the remaining R group can be either H or an alkyl group.
Identifier: GO:0006651
Synonyms: diacylglycerol anabolism; diacylglycerol biosynthesis; diacylglycerol formation; diacylglycerol synthesis; diglyceride biosynthesis
Parent terms: is a diacylglycerol metabolic process; is a acylglycerol biosynthetic process
